renal system process (GO:0003014)
Rattus norvegicus, miEAA, GO Annotations indirect mature

microRNAs (4):
- rno-miR-1-3p
- rno-miR-15b-5p
- rno-miR-16-5p
- rno-miR-34a-5p
